Organism: Mus musculus
Source: Gene Ontology annotations
Aspect: biological process
Evidence codes: IMP mutant phenotype

Genes annotated directly (1):
- Tbx20 (T-box 20): involved in, IMP PMID:15843409

Further genes annotated to more specific terms (8):
- Adamts19 (ADAM metallopeptidase with thrombospondin type 1 motif 19)
- Tgfbr2 (transforming growth factor, beta receptor II)
- Gata4 (GATA binding protein 4)
- Bmpr2 (bone morphogenetic protein receptor type 2)
- Bmpr1a (bone morphogenetic protein receptor, type 1A)
- Hey2 (hairy/enhancer-of-split related with YRPW motif 2)
- Zfpm2 (zinc finger protein, multitype 2)
- Zfpm1 (zinc finger protein, multitype 1)

GO term: tricuspid valve development
The progression of the tricuspid valve over time, from its formation to the mature structure.
Identifier: GO:0003175
Parent terms: is a atrioventricular valve development
Child terms with annotated genes: tricuspid valve morphogenesis (8)
